Transcription factor: TBX19 (T-box transcription factor 19)
Species: Homo sapiens
Database: ChEA3 tissue library, retina
Content: genes co-expressed with the factor in samples of this tissue

Co-expressed genes (300):
HIF1AN, PAICSP1, SPDYE5, TMEM267, CD72, ZNHIT6, MTF1, NUMB, NBPF2P, TMCO6, HHAT, OR7E128P, TGM4, AC025263.3, STIMATE-MUSTN1, BMS1P10, SPATS2, AC023283.1, LRRFIP1, MRPL57P3, RP11-274B21.2, MICAL2, PHACTR4, EEF1A1P39, HBS1L,
UQCRHL, BMS1P4, RP11-220I1.4, AC016772.4, PSTK, F2, TSPO2, AC008074.1, ZNF7, USP9YP3, TXK, SNX18P12, TAS2R38, IL40, RP11-531F16.3, ARID3C, KICS2, KRT18P57, EIF1AD, KRT18P59, SLC25A37, HNF1A, PCTP, STX17, TULP3,
C10orf143, HTR5BP, MCHR2, VSTM1, METTL22, RP11-395G17.1, ULK4P2, MTND5P15, HNRNPA3P12, ALOXE3, CBX3P3, SPDYE2, AC009950.1, PECR, RP11-119D9.4, DCAF10, ZNF391, HSPD1P10, RP11-567O18.1, OR9P1P, SOX13, UBE2V1P1, CTC-479C5.12, RP11-571F15.2, RP5-928E24.4,
MARK2P8, RP4-792G4.3, RP11-368J21.3, LIPJ, NOCT, SGPL1, RP11-417D4.1, RP4-603I14.3, OR2A12, RHEBL1, XXBAC-BPG111L9.8, S100PBP, PALM2AKAP2, RP11-575C1.1, SDCBPP1, INHCAP, GXYLT1, LSM6P2, TVP23CP1, COG5, FANCD2OS, RP11-439A17.5, RP1-131F15.2, ASCC1, BMS1P11,
PTPN12, SPATA3, POLR2J4, RP3-492P14.2, IGKV1OR2-3, TTF2, PTBP3, PHC1P1, DNAJC22, S100A11P2, RP11-642D6.1, SLC25A35, CATSPERD, DPRXP3, SEC31B, SPDYE21, RP11-403I13.9, UBTFL9, MTCO3P35, OR8S1, RP5-879K22.1, STRN, NXPE2P1, RP11-57K17.1, RP11-203I16.7,
FOXP1, RP11-546M4.1, OR52I2, KCTD18, SLC4A9, LY6G5B, TIMM9P1, RPL23P2, EVI2B, OTUD4, RP11-93I21.2, ZNF33BP1, PHAF1, IRF1, RANP9, MBIP, AC011999.1, KLRF2, CTD-2057J6.1, LLPH, TRGV7, AGBL2, VN1R46P, PPP1R10P1, CAPN8,
OR5AK1P, TTPAL, MKNK2P1, NDUFB9P3, BTN2A1, RPS4Y2, RPA4, HMGB3P3, CTD-2302A16.2, RP11-549A6.1, RP11-265B8.5, AC004022.7, RIPPLY3, GSTA11P, AC018638.1, RP11-74M13.5, RP11-460E7.8, AC092106.2, RP11-557F20.2, ARG1, PRSS44P, DNASE2B, GSTA7P, MTND4LP18, SPDYE1,
AC007327.6, RPL21P123, AKR1C7P, BTBD7P2, SPRED2, CSNK1A1P1, RP11-322E11.6, RP11-618I10.1, ADAM30, NUTF2P5, CSN1S2AP, ERHP2, RP11-122G18.9, MTCO1P4, AC012454.4, RP11-281O15.2, RP11-68D16.2, RP11-362B23.1, RP11-173M1.5, RP11-18B3.3, CUL2, CPO, RP11-313I2.6, RP11-697N18.2, PAX4,
RPL23P4, GOLGA8EP, HMGB3P26, RPL30P6, RP11-101E19.8, OR11H6, MTRR, POLR2CP1, HSPD1P9, OR6C66P, CTD-2127O16.2, AQP2, MTCO1P35, RP11-184I16.3, RBMY2QP, IGKV1D-17, ISG20L2, RP11-465B22.3, TCP11L2, RP11-113D6.10, CIAO2AP2, XAGE1B, SERPINB8P1, RP11-515C16.7, RP11-759F5.1,
CYP3A54P, RASGRP4, RP11-529O20.2, DBIL5P2, RP11-193H5.7, OR2T4, OR10J6P, RP11-497J7.4, NBPF3, OR9I1, RP11-318I4.2, CTD-2356P16.6, TAAR3P, OR4A6P, RP11-17P16.2, C1orf162, OR5BS1, SERBP1P2, OR56B2, OR8Q1P, RP5-884C9.3, ACCSL, UCP3, CTA-313A17.5, RP11-1137G4.4,
OR8J2, DEFB121, AP000648.3, RP11-421N10.1, RP11-58O3.1, SEC23IP, RP5-901A4.4, MTCO1P54, AC008834.2, RNASE11, OR7K1P, RFPL4AP7, AC090955.5, RP11-632K21.6, RP4-666O22.3, PGBP, MTND6P33, RP11-382J24.2, NDUFB4P11, IGKV2D-23, RP11-795A2.2, DUSP11, PTPN14, AIFM1P1, CHRAC1,
RPL7L1P3, FOXR1, SPATA16, VN1R9P, TLR8, CYP2C59P, CTD-2218K11.3, HNRNPA1P51, OR5AN1, RP11-375N9.2, RP11-552J9.11, AMY1C, HNF4GP1, AZGP1P1, RP11-200A13.1, OR51N1P, OR7E87P, UVSSA, RP11-321E2.6, ORM1, OR5M12P, TIRAP, AK6P1, RP11-512N21.1, NXPE4
